# PC(16:1(9Z)/22:2(13Z,16Z))

Organism: Homo sapiens
Source: Harmonizome dataset HMDB Metabolites of Enzymes
Set type: metabolite
Association: protein-metabolite associations by manual literature curation
Measurement: association by literature curation

Genes (77):
- ATP11B (ATPase phospholipid transporting 11B (putative))
- CEPT1 (choline/ethanolamine phosphotransferase 1)
- PEBP4 (phosphatidylethanolamine binding protein 4)
- PITPNA (phosphatidylinositol transfer protein alpha)
- PLA2G2C (phospholipase A2 group IIC)
- ATP8A1 (ATPase phospholipid transporting 8A1)
- PLA2G2F (phospholipase A2 group IIF)
- PLA2G2D (phospholipase A2 group IID)
- PLSCR5 (phospholipid scramblase family member 5)
- ATP10D (ATPase phospholipid transporting 10D (putative))
- PLD3 (phospholipase D family member 3)
- PLA2G4F (phospholipase A2 group IVF)
- ATP9A (ATPase phospholipid transporting 9A)
- PLSCR4 (phospholipid scramblase 4)
- PLCD3 (phospholipase C delta 3)
- ARFGAP1 (ARF GTPase activating protein 1)
- BDH1 (3-hydroxybutyrate dehydrogenase 1)
- PEMT (phosphatidylethanolamine N-methyltransferase)
- PLA2G12B (phospholipase A2 group XIIB)
- ATP10A (ATPase phospholipid transporting 10A (putative))
- PLSCR1 (phospholipid scramblase 1)
- ATP8A2 (ATPase phospholipid transporting 8A2)
- PLTP (phospholipid transfer protein)
- PLA2G4C (phospholipase A2 group IVC)
- PLA2G5 (phospholipase A2 group V)
- LYPLA1 (lysophospholipase 1)
- PTDSS1 (phosphatidylserine synthase 1)
- CHPT1 (choline phosphotransferase 1)
- ATP8B3 (ATPase phospholipid transporting 8B3)
- PLB1 (phospholipase B1)
- PLSCR2 (phospholipid scramblase 2)
- PITPNM2 (phosphatidylinositol transfer protein membrane associated 2)
- PLA2G4D (phospholipase A2 group IVD)
- LPCAT1 (lysophosphatidylcholine acyltransferase 1)
- PITPNB (phosphatidylinositol transfer protein beta)
- PLD4 (phospholipase D family member 4)
- LPCAT2 (lysophosphatidylcholine acyltransferase 2)
- APOA5 (apolipoprotein A5)
- MOGAT2 (monoacylglycerol O-acyltransferase 2)
- PNPLA6 (patatin like domain 6, lysophospholipase)
- PCYT1A (phosphate cytidylyltransferase 1A, choline)
- PLSCR3 (phospholipid scramblase 3)
- PITPNM3 (PITPNM family member 3)
- ATP8B1 (ATPase phospholipid transporting 8B1)
- PLA2G3 (phospholipase A2 group III)
- ABCB4 (ATP binding cassette subfamily B member 4)
- PLA2G15 (phospholipase A2 group XV)
- PLD6 (phospholipase D family member 6)
- PLA2G2A (phospholipase A2 group IIA)
- ATP10B (ATPase phospholipid transporting 10B (putative))
- ATP8B4 (ATPase phospholipid transporting 8B4 (putative))
- SGMS2 (sphingomyelin synthase 2)
- SCGB1A1 (secretoglobin family 1A member 1)
- LPCAT3 (lysophosphatidylcholine acyltransferase 3)
- CLC (Charcot-Leyden crystal galectin)
- ATP8B2 (ATPase phospholipid transporting 8B2)
- PLA2G4A (phospholipase A2 group IVA)
- PLA2G10 (phospholipase A2 group X)
- PLA2G2E (phospholipase A2 group IIE)
- PEBP1 (phosphatidylethanolamine binding protein 1)
- PLA2G1B (phospholipase A2 group IB)
- PLA2G6 (phospholipase A2 group VI)
- PLA2G12A (phospholipase A2 group XIIA)
- PLD1 (phospholipase D1)
- CHKA (choline kinase alpha)
- LRAT (lecithin retinol acyltransferase)
- PCTP (phosphatidylcholine transfer protein)
- LCAT (lecithin-cholesterol acyltransferase)
- PCYT1B (phosphate cytidylyltransferase 1B, choline)
- PITPNM1 (phosphatidylinositol transfer protein membrane associated 1)
- SGMS1 (sphingomyelin synthase 1)
- PLA2G4E (phospholipase A2 group IVE)
- PLD2 (phospholipase D2)
- LYPLA2 (lysophospholipase 2)
- PLA2G4B (phospholipase A2 group IVB)
- ATP11C (ATPase phospholipid transporting 11C (ATP11C blood group))
- ATP11A (ATPase phospholipid transporting 11A)

Link: http://www.hmdb.ca/metabolites/HMDB08020
